# regulation of macrophage derived foam cell differentiation (GO:0010743)

Organism: Homo sapiens
Source: miEAA, GO Annotations indirect mature

microRNAs (23):
- hsa-miR-4693-3p
- hsa-miR-766-5p
- hsa-miR-4644
- hsa-miR-128-3p
- hsa-miR-3135b
- hsa-miR-1207-5p
- hsa-miR-148b-3p
- hsa-miR-4306
- hsa-miR-130b-3p
- hsa-miR-5580-5p
- hsa-miR-505-3p
- hsa-miR-5192
- hsa-miR-335-5p
- hsa-miR-6894-5p
- hsa-miR-152-3p
- hsa-miR-184
- hsa-miR-185-5p
- hsa-miR-30b-5p
- hsa-miR-765
- hsa-miR-130a-3p
- hsa-miR-30c-5p
- hsa-miR-7847-3p
- hsa-miR-7154-3p
